positive regulation of bile acid secretion
Macaca mulatta, Gene Ontology annotations

Any process that activates or increases the frequency, rate or extent of the controlled release of bile acid from a cell or a tissue.

Identifier: GO:0120189
Parent terms: is a positive regulation of organic acid transport; is a positive regulation of secretion; is a regulation of bile acid secretion
Regulates: positively regulates bile acid secretion
Aspect: biological process
Evidence codes: IEA electronic annotation

Genes annotated directly (1):
- ABCB11 (ATP binding cassette subfamily B member 11): involved in, IEA
